regulation of extrinsic apoptotic signaling pathway via death domain receptors
Sus scrofa, Gene Ontology annotations

Any process that modulates the frequency, rate or extent of extrinsic apoptotic signaling pathway via death domain receptors.

Identifier: GO:1902041
Parent terms: is a regulation of extrinsic apoptotic signaling pathway
Regulates: regulates extrinsic apoptotic signaling pathway via death domain receptors
Child terms with annotated genes: negative regulation of extrinsic apoptotic signaling pathway via death domain receptors (14); positive regulation of extrinsic apoptotic signaling pathway via death domain receptors (3); regulation of TRAIL-activated apoptotic signaling pathway (1)
Aspect: biological process
Evidence codes: IEA electronic annotation

Genes annotated directly (3):
- FEM1B (fem-1 homolog B): involved in, IEA
- STX4 (syntaxin 4): involved in, IEA
- TMC8 (transmembrane channel like 8): involved in, IEA

Further genes annotated to more specific terms (17):
- ATF3 (activating transcription factor 3)
- BRCA1 (BRCA1 DNA repair associated)
- DDX3X (DEAD-box helicase 3 X-linked)
- FAIM2 (Fas apoptotic inhibitory molecule 2)
- FGG (fibrinogen gamma chain)
- GRINA (glutamate ionotropic receptor NMDA type subunit associated protein 1)
- HMGB2 (high mobility group box 2)
- HMOX1 (heme oxygenase 1)
- ICAM1 (intercellular adhesion molecule 1)
- PEA15 (proliferation and apoptosis adaptor protein 15)
- RNF34 (ring finger protein 34)
- SERPINE1 (serpin family E member 1)
- SFRP1 (secreted frizzled related protein 1)
- SFRP2 (secreted frizzled related protein 2)
- THBS1 (thrombospondin 1)
- TMBIM1 (transmembrane BAX inhibitor motif containing 1)
- TNFAIP3 (TNF alpha induced protein 3)
